Organism: Xenopus laevis
Source: Alliance of Genome Resources disease annotations
Evidence codes: IEA electronic annotation

Associated genes (1):
- scn2a.L (sodium channel, voltage gated, type II alpha subunit L homeolog): implicated via orthology, IEA based on SCN2A (Hsa)

Disease: benign familial infantile seizures 3
A benign familial infantile epilepsy that is characterized by afebrile partial complex or generalized tonic-clonic seizures occurring between 3 and 12 months of age with a good response to medication and no neurologic sequelae and that has material basis in mutations in the SCN2A gene on chromosome 2q24.
Identifier: DOID:0081116
Synonyms: benign familial infantile convulsions 3; benign familial neonatal convulsions 3; benign familial neonatal-infantile seizures; benign neonatal epilepsy, 3; BFIC3; BFIS3
Parent terms: is a autosomal dominant disease; is a benign familial infantile epilepsy
